OTX2 (orthodenticle homeobox 2) (part 2 of 4)
Homo sapiens, TFLink, small- and large-scale evidence

Targets, continued:
EFHB, EFHC1, EFHD1, EFHD2, EFL1, EFNA1, EFNA3, EFNA4, EFNA5, EFNB1, EFNB2, EFNB3, EFR3A, EFR3B, EFS, EFTUD2, EGF, EGFLAM, EGLN1, EGLN2, EGLN3, EGR1, EGR2, EGR3, EHBP1,
EHBP1L1, EHD1, EHD3, EHD4, EHF, EHHADH, EHMT1, EHMT2, EI24, EID1, EID2, EID2B, EID3, EIF1, EIF1AD, EIF1AX, EIF1AY, EIF1B, EIF2A, EIF2AK1, EIF2AK2, EIF2AK3, EIF2AK4, EIF2B1, EIF2B2,
EIF2B3, EIF2B4, EIF2B5, EIF2D, EIF2S1, EIF2S2, EIF2S3, EIF3A, EIF3B, EIF3D, EIF3E, EIF3F, EIF3G, EIF3H, EIF3I, EIF3J, EIF3K, EIF3L, EIF3M, EIF4A1, EIF4A2, EIF4A3, EIF4B, EIF4E, EIF4E1B,
EIF4E2, EIF4E3, EIF4EBP1, EIF4EBP2, EIF4EBP3, EIF4ENIF1, EIF4G1, EIF4G2, EIF4G3, EIF4H, EIF5, EIF5A, EIF5A2, EIF5B, EIF6, EIPR1, ELAC1, ELAC2, ELAPOR1, ELAPOR2, ELAVL1, ELAVL2, ELAVL4, ELF1, ELF2,
ELF3, ELF4, ELK1, ELK4, ELL, ELL2, ELL3, ELMO1, ELMO2, ELMOD1, ELMOD2, ELMOD3, ELN, ELOA, ELOA2, ELOB, ELOC, ELOF1, ELOVL1, ELOVL4, ELOVL5, ELOVL6, ELP1, ELP2, ELP3,
ELP4, ELP5, ELP6, ELSPBP1, EMB, EMC1, EMC10, EMC2, EMC3, EMC4, EMC6, EMC7, EMC8, EMC9, EMCN, EMD, EME1, EME2, EMG1, EMILIN2, EMILIN3, EML1, EML2, EML3, EML4,
EML5, EML6, EMP1, EMP2, EMP3, EMSY, EMX1, EMX2, EN1, EN2, ENAH, ENAM, ENC1, ENDOD1, ENDOG, ENDOU, ENDOV, ENGASE, ENHO, ENKD1, ENKUR, ENO1, ENO2, ENO3, ENO4,
ENOPH1, ENOSF1, ENOX1, ENOX2, ENPEP, ENPP1, ENPP2, ENPP3, ENPP4, ENSA, ENTPD4, ENTPD5, ENTPD6, ENTPD7, ENTPD8, ENTR1, ENTREP2, ENTREP3, ENY2, EOGT, EOLA1, EOLA2, EOMES, EP300, EP400,
EP400P1, EPAS1, EPB41, EPB41L1, EPB41L2, EPB41L3, EPB41L4A, EPB41L4B, EPB41L5, EPC1, EPC2, EPCAM, EPDR1, EPG5, EPHA1, EPHA2, EPHA3, EPHA4, EPHA5, EPHA6, EPHA7, EPHB1, EPHB3, EPHB4, EPHB6,
EPHX1, EPHX2, EPM2A, EPM2AIP1, EPN1, EPN2, EPN3, EPOR, EPRS1, EPS15, EPS15L1, EPS8, EPS8L1, EPS8L2, EPSTI1, ERAL1, ERAP1, ERAP2, ERBB2, ERBB3, ERBB4, ERBIN, ERC1, ERC2, ERCC1,
ERCC2, ERCC3, ERCC4, ERCC5, ERCC6, ERCC6L, ERCC6L2, ERCC8, ERF, ERG, ERG28, ERGIC1, ERGIC2, ERGIC3, ERH, ERI1, ERI2, ERI3, ERICH1, ERICH3, ERICH6, ERICH6B, ERLEC1, ERLIN1, ERLIN2,
ERMAP, ERMARD, ERMN, ERMP1, ERN1, ERO1A, ERO1B, ERP29, ERP44, ERRFI1, ERV3-1, ERVK3-1, ESAM, ESCO1, ESCO2, ESD, ESF1, ESM1, ESPL1, ESPNL, ESR1, ESR2, ESRP1, ESRRA, ESRRG,
ESS2, ESYT1, ESYT2, ETAA1, ETF1, ETFA, ETFB, ETFBKMT, ETFDH, ETFRF1, ETNK1, ETNPPL, ETS1, ETS2, ETV1, ETV2, ETV3, ETV3L, ETV4, ETV5, ETV6, EVA1A, EVA1C, EVC, EVC2,
EVI5, EVI5L, EVL, EVPL, EVPLL, EVX1, EWSR1, EXD1, EXD2, EXD3, EXO1, EXO5, EXOC1, EXOC2, EXOC3, EXOC4, EXOC5, EXOC6B, EXOC7, EXOC8, EXOG, EXOSC1, EXOSC10, EXOSC2, EXOSC3,
EXOSC4, EXOSC5, EXOSC6, EXOSC7, EXOSC8, EXOSC9, EXPH5, EXT1, EXT2, EXTL1, EXTL2, EXTL3, EYA1, EYA2, EYA3, EYS, EZH1, EZH2, EZR, F11, F11R, F2R, F2RL1, F2RL2, F3,
F5, F8, FAABTP, FAAH, FAAP100, FAAP20, FAAP24, FABP3, FABP6, FABP7, FADD, FADS1, FADS2, FADS3, FAF1, FAF2, FAH, FAHD1, FAHD2A, FAIM, FAM107B, FAM110A, FAM110B, FAM111A, FAM111B,
FAM114A1, FAM114A2, FAM117A, FAM117B, FAM120A, FAM120AOS, FAM120B, FAM120C, FAM131A, FAM131B, FAM133A, FAM133B, FAM135A, FAM13A, FAM13B, FAM13C, FAM149A, FAM149B1, FAM151A, FAM151B, FAM156A, FAM161A, FAM162A, FAM162B, FAM167A,
FAM168A, FAM168B, FAM169A, FAM171A1, FAM171A2, FAM174A, FAM174B, FAM174C, FAM177A1, FAM177B, FAM178B, FAM180B, FAM181A, FAM181B, FAM182B, FAM184A, FAM185A, FAM187A, FAM193A, FAM193B, FAM199X, FAM204A, FAM209A, FAM20A, FAM20B,
FAM216A, FAM217B, FAM218A, FAM219A, FAM219B, FAM220A, FAM221A, FAM221B, FAM222A, FAM222B, FAM227A, FAM227B, FAM228B, FAM229A, FAM229B, FAM234A, FAM234B, FAM237A, FAM240B, FAM241A, FAM32A, FAM3A, FAM3C, FAM43A, FAM43B,
FAM47E, FAM50B, FAM53B, FAM53C, FAM76A, FAM76B, FAM78A, FAM78B, FAM81A, FAM81B, FAM86B1, FAM86C1P, FAM89A, FAM8A1, FAM91A1, FAM9B, FAN1, FANCA, FANCB, FANCC, FANCD2, FANCE, FANCG, FANCI, FANCL,
FANCM, FANK1, FAP, FAR1, FAR2, FARP1, FARP2, FARS2, FARSA, FARSB, FAS, FASN, FASTK, FASTKD1, FASTKD2, FASTKD3, FASTKD4, FASTKD5, FAT1, FAT3, FAT4, FAU, FAXC, FAXDC2, FBF1,
FBH1, FBL, FBLL1, FBLN1, FBLN5, FBN1, FBN2, FBP1, FBRS, FBRSL1, FBXL12, FBXL13, FBXL14, FBXL15, FBXL17, FBXL19, FBXL2, FBXL20, FBXL3, FBXL4, FBXL5, FBXL6, FBXL7, FBXL8, FBXL9P,
FBXO10, FBXO11, FBXO15, FBXO16, FBXO17, FBXO21, FBXO22, FBXO24, FBXO25, FBXO27, FBXO28, FBXO3, FBXO30, FBXO31, FBXO32, FBXO33, FBXO34, FBXO36, FBXO38, FBXO4, FBXO40, FBXO42, FBXO43, FBXO45, FBXO46,
FBXO48, FBXO5, FBXO7, FBXO8, FBXO9, FBXW11, FBXW2, FBXW4, FBXW5, FBXW7, FBXW8, FBXW9, FCER2, FCF1, FCGR2A, FCGRT, FCHO1, FCHO2, FCHSD2, FCMR, FCRL5, FCRLA, FCSK, FDFT1, FDPS,
FDX1, FDX2, FDXACB1, FDXR, FECH, FEM1A, FEM1B, FEM1C, FEN1, FER, FERD3L, FERMT1, FERMT2, FERRY3, FEV, FEZ1, FEZ2, FEZF1, FEZF2, FFAR3, FFAR4, FGA, FGD1, FGD4, FGD6,
FGF1, FGF11, FGF12, FGF13, FGF14, FGF19, FGF2, FGF22, FGF23, FGF5, FGF7, FGF8, FGF9, FGFBP3, FGFR1, FGFR1OP2, FGFR2, FGFR3, FGFRL1, FGGY, FGL1, FH, FHAD1, FHIP1A, FHIP1B,
FHIP2A, FHIP2B, FHIT, FHL1, FHL2, FHOD1, FHOD3, FIBCD1, FIBP, FICD, FIG4, FIGN, FIGNL1, FILIP1, FILIP1L, FIP1L1, FIRRM, FIS1, FITM2, FIZ1, FJX1, FKBP10, FKBP11, FKBP14, FKBP15,
FKBP1A, FKBP1B, FKBP2, FKBP3, FKBP4, FKBP5, FKBP7, FKBP8, FKBP9, FKBPL, FKRP, FKTN, FLACC1, FLAD1, FLCN, FLI1, FLII, FLNA, FLNB, FLOT1, FLOT2, FLRT1, FLRT2, FLRT3, FLT1,
FLT3LG, FLT4, FLVCR1, FLVCR2, FLYWCH1, FLYWCH2, FMC1, FMN1, FMN2, FMNL1, FMNL2, FMNL3, FMO1, FMO2, FMO3, FMO4, FMO5, FMR1, FMR1NB, FN1, FN3KRP, FNBP1, FNBP1L, FNBP4, FNDC1,
FNDC3A, FNDC3B, FNDC4, FNDC5, FNDC9, FNIP1, FNIP2, FNTA, FNTB, FOCAD, FOLH1, FOLR1, FOS, FOSB, FOSL2, FOXA1, FOXA3, FOXC2, FOXD1, FOXD3, FOXF1, FOXF2, FOXG1, FOXI1, FOXI2,
FOXI3, FOXJ1, FOXJ2, FOXJ3, FOXK1, FOXK2, FOXL1, FOXM1, FOXN2, FOXN3, FOXN4, FOXO1, FOXO3, FOXO4, FOXO6, FOXP1, FOXP2, FOXP4, FOXRED1, FOXRED2, FPGS, FPGT, FRA10AC1, FRAS1, FRAT1,
FRAT2, FREM1, FREM2, FRG1, FRMD3, FRMD4A, FRMD4B, FRMD5, FRMD6, FRMD8, FRMPD1, FRMPD2, FRRS1, FRS2, FRS3, FRY, FRYL, FRZB, FSAF1, FSBP, FSCN1, FSCN3, FSD1, FSD1L, FSIP1,
FST, FSTL3, FSTL5, FTCD, FTCDNL1, FTH1, FTL, FTO, FTSJ1, FTSJ3, FUBP1, FUBP3, FUCA1, FUNDC1, FUNDC2, FURIN, FUS, FUT3, FUT4, FUT8, FUT9, FUZ, FXN, FXR1, FXR2,
FXYD1, FXYD3, FXYD7, FYB2, FYCO1, FYN, FYRD1, FYTTD1, FZD1, FZD10, FZD2, FZD3, FZD4, FZD5, FZD6, FZD8, FZD9, FZR1, G2E3, G3BP1, G3BP2, G6PC3, G6PD, GAA, GAB1,
GAB2, GAB3, GABARAP, GABARAPL1, GABARAPL2, GABBR1, GABBR2, GABPA, GABPB1, GABPB2, GABRA1, GABRA2, GABRA5, GABRA6, GABRB2, GABRB3, GABRG2, GABRP, GABRQ, GABRR1, GABRR2, GABRR3, GAD1, GAD2, GADD45A,
GADD45B, GADD45G, GADD45GIP1, GADL1, GAK, GAL3ST4, GALC, GALE, GALK2, GALM, GALNS, GALNT1, GALNT10, GALNT11, GALNT12, GALNT13, GALNT14, GALNT15, GALNT16, GALNT17, GALNT18, GALNT4, GALNT6, GALNT7, GALNT8,
GALNT9, GALNTL6, GALP, GALT, GAMT, GAN, GANAB, GANC, GAPDH, GAPT, GAPVD1, GAR1, GAREM1, GARIN1B, GARIN2, GARIN5A, GARNL3, GARRE1, GARS1, GART, GAS1, GAS2, GAS2L1, GAS6, GAS7,
GASK1A, GASK1B, GATA2, GATA3, GATA4, GATA6, GATAD1, GATAD2A, GATAD2B, GATB, GATC, GATD1, GATD3B, GATM, GBA1, GBA2, GBF1, GBGT1, GBP1, GBP5, GBX1, GBX2, GCA, GCAT, GCC1,
GCC2, GCDH, GCFC2, GCG, GCH1, GCHFR, GCK, GCLC, GCLM, GCN1, GCNT1, GCNT2, GCNT3, GCNT4, GCSH, GDA, GDAP1, GDAP2, GDE1, GDF11, GDF15, GDF3, GDF5, GDF9, GDI2,
GDNF, GDPD1, GDPD2, GDPD5, GDPGP1, GEM, GEMIN2, GEMIN4, GEMIN5, GEMIN6, GEMIN7, GEMIN8, GEN1, GET1, GET3, GET4, GFER, GFI1B, GFM1, GFM2, GFOD1, GFOD2, GFPT1, GFPT2, GFRA1,
GFRA2, GFRA3, GFUS, GGA1, GGA2, GGA3, GGACT, GGCT, GGCX, GGH, GGN, GGNBP2, GGPS1, GGT7, GHDC, GHITM, GHR, GHRHR, GID4, GID8, GIGYF1, GIGYF2, GIN1, GINM1, GINS1,
GINS2, GINS3, GINS4, GIP, GIPC1, GIPC2, GIPR, GIT1, GIT2, GJC1, GJC2, GJC3, GJD2, GJD4, GJE1, GK5, GKAP1, GLA, GLB1, GLB1L, GLB1L2, GLB1L3, GLCCI1, GLCE, GLDC,
GLDN, GLE1, GLG1, GLI1, GLI2, GLI3, GLI4, GLIPR1, GLIPR1L1, GLIPR2, GLIS2, GLIS3, GLMN, GLMP, GLO1, GLOD4, GLRA1, GLRA2, GLRA3, GLRX, GLRX2, GLRX3, GLRX5, GLS, GLS2,
GLT1D1, GLT8D1, GLT8D2, GLUD1, GLUL, GLYATL1, GLYCTK, GLYR1, GM2A, GMCL1, GMDS, GMEB1, GMEB2, GMFB, GMFG, GMIP, GMNC, GMNN, GMPPA, GMPPB, GMPR, GMPR2, GMPS, GNA11, GNA12,
GNA13, GNA14, GNAI1, GNAI2, GNAI3, GNAL, GNAO1, GNAQ, GNAS, GNAT1, GNAT2, GNAZ, GNB1, GNB1L, GNB2, GNB3, GNB4, GNB5, GNE, GNG11, GNG3, GNG4, GNG5, GNGT1, GNGT2,
GNL1, GNL2, GNL3, GNL3L, GNPAT, GNPDA1, GNPDA2, GNPNAT1, GNPTAB, GNPTG, GNRHR, GNS, GOLGA1, GOLGA2, GOLGA3, GOLGA4, GOLGA5, GOLGA7, GOLGA8A, GOLGA8B, GOLGB1, GOLIM4, GOLM1, GOLM2, GOLPH3,
GOLPH3L, GOLT1A, GOLT1B, GON4L, GON7, GOPC, GORAB, GORASP1, GORASP2, GOSR1, GOSR2, GOT1, GOT1L1, GOT2, GPA33, GPAA1, GPALPP1, GPAM, GPANK1, GPAT3, GPAT4, GPATCH11, GPATCH2, GPATCH2L, GPATCH3,
GPATCH4, GPATCH8, GPBAR1, GPBP1, GPBP1L1, GPC2, GPC4, GPC5, GPC6, GPCPD1, GPD1, GPD1L, GPD2, GPHN, GPHRA, GPHRB, GPI, GPKOW, GPLD1, GPM6A, GPM6B, GPN1, GPN2, GPN3, GPNMB,
GPR101, GPR107, GPR108, GPR137, GPR137B, GPR137C, GPR146, GPR149, GPR151, GPR155, GPR156, GPR157, GPR158, GPR15LG, GPR160, GPR161, GPR162, GPR17, GPR180, GPR183, GPR19, GPR21, GPR27, GPR3, GPR37,
GPR39, GPR4, GPR52, GPR55, GPR63, GPR68, GPR83, GPR85, GPRC5A, GPRC5B, GPRC5C, GPRIN1, GPRIN3, GPS1, GPS2, GPSM2, GPSM3, GPT, GPT2, GPX1, GPX3, GPX4, GPX8, GRAMD1A, GRAMD1B,
GRAMD1C, GRAMD2B, GRAMD4, GRAP2, GRB10, GRB14, GRB2, GREB1, GREB1L, GREM1, GREM2, GREP1, GRHL1, GRHL2, GRHL3, GRIA1, GRIA2, GRIA4, GRID2, GRIFIN, GRIK1, GRIK4, GRIK5, GRIN2A, GRIN2B,
GRIN2C, GRINA, GRIP1, GRIP2, GRIPAP1, GRK1, GRK4, GRK5, GRK6, GRK7, GRM1, GRM2, GRM3, GRM4, GRM5, GRM6, GRM8, GRN, GRP, GRPEL1, GRPEL2, GRPR, GRSF1, GRTP1, GRWD1,
GRXCR2, GSAP, GSC, GSC2, GSDMC, GSDMD, GSE1, GSG1, GSK3A, GSK3B, GSKIP, GSN, GSPT1, GSPT2, GSR, GSS, GSTA4, GSTCD, GSTK1, GSTM2, GSTM3, GSTM4, GSTO1, GSTO2, GSTP1,
GSTT4, GSTZ1, GSX1, GSX2, GTF2A1, GTF2A2, GTF2B, GTF2E1, GTF2E2, GTF2F1, GTF2F2, GTF2H1, GTF2H2C, GTF2H3, GTF2H4, GTF2H5, GTF2I, GTF2IRD1, GTF3A, GTF3C1, GTF3C2, GTF3C3, GTF3C4, GTF3C5, GTF3C6,
GTPBP1, GTPBP10, GTPBP2, GTPBP3, GTPBP4, GTPBP6, GTPBP8, GTSE1, GUCA1A, GUCA1B, GUCA1C, GUCD1, GUCY1A1, GUCY1B1, GUCY2D, GUCY2F, GUF1, GUK1, GULP1, GUSB, GVQW3, GXYLT1, GXYLT2, GYG1, GYPA,
GYS1, GZF1, GZMK, H1-10, H1-4, H1-5, H2AC11, H2AC12, H2AC14, H2AC18, H2AC20, H2AC21, H2AC25, H2AC4, H2AC6, H2AC7, H2AX, H2AZ1, H2AZ2, H2BC11, H2BC12, H2BC13, H2BC14, H2BC15, H2BC17,
H2BC18, H2BC21, H2BC26, H2BC4, H2BC5, H2BC9, H3-3A, H3C1, H3C15, H4C1, H6PD, HABP2, HABP4, HACD1, HACD2, HACD3, HACE1, HACL1, HACL2, HADH, HADHA, HADHB, HAGH, HAND1, HAND2,
HAO2, HAPLN1, HAPLN2, HAPSTR1, HARBI1, HARS1, HARS2, HAS2, HAS3, HASPIN, HAT1, HAUS1, HAUS2, HAUS3, HAUS5, HAUS6, HAUS8, HAVCR2, HAX1, HBP1, HBQ1, HBS1L, HCCS, HCFC1, HCFC1R1,
HCFC2, HCLS1, HCN1, HCN3, HCRTR2, HDAC1, HDAC11, HDAC2, HDAC3, HDAC4, HDAC5, HDAC6, HDAC7, HDAC8, HDAC9, HDDC2, HDDC3, HDGF, HDGFL2, HDGFL3, HDHD2, HDHD3, HDHD5, HDIP1, HDLBP,
HEATR1, HEATR3, HEATR5A, HEATR5B, HEATR6, HEBP2, HECA, HECTD1, HECTD2, HECTD3, HECTD4, HECW1, HECW2, HEG1, HELB, HELLS, HELQ, HELT, HELZ, HEMK1, HEMK2, HEPACAM, HEPH, HEPN1, HERC1,
HERC3, HERC4, HERC5, HERC6, HERPUD1, HERPUD2, HES1, HES4, HES5, HES6, HESX1, HEXA, HEXB, HEXD, HEXIM1, HEXIM2, HEY1, HEY2, HEYL, HFM1, HGD, HGFAC, HGH1, HGS, HGSNAT,
HHAT, HHEX, HHIP, HHLA1, HHLA2, HIBADH, HIBCH, HID1, HIF1A, HIF1AN, HIF3A, HIGD1A, HIGD2A, HIGD2B, HIKESHI, HILPDA, HINFP, HINT1, HINT2, HINT3, HIP1, HIP1R, HIPK1, HIPK3, HIRA,
HIRIP3, HIVEP1, HIVEP2, HIVEP3, HJURP, HJV, HK1, HK2, HKDC1, HLA-B, HLA-C, HLA-DMA, HLA-DMB, HLA-DOA, HLA-DOB, HLA-DPA1, HLA-DPB1, HLCS, HLF, HLTF, HLX, HM13, HMBOX1, HMBS, HMCES,
HMCN1, HMG20A, HMG20B, HMGA1, HMGA2, HMGB1, HMGB2, HMGB3, HMGB4, HMGCL, HMGCR, HMGCS1, HMGN1, HMGN2, HMGN3, HMGN4, HMGN5, HMGXB3, HMGXB4, HMMR, HMOX2, HMX3, HNF4A, HNF4G, HNMT,
HNRNPA0, HNRNPA1, HNRNPA2B1, HNRNPA3, HNRNPAB, HNRNPC, HNRNPD, HNRNPDL, HNRNPF, HNRNPH1, HNRNPH2, HNRNPH3, HNRNPK, HNRNPL, HNRNPLL, HNRNPM, HNRNPR, HNRNPU, HNRNPUL1, HNRNPUL2, HNRNPUL2-BSCL2, HOATZ, HOMER1, HOMER2, HOMEZ,
HOOK1, HOOK2, HOXA1, HOXA10, HOXA13, HOXA2, HOXA4, HOXA5, HOXA6, HOXB3, HOXB5, HOXC10, HOXC12, HOXC13, HOXC4, HOXC5, HOXC9, HOXD11, HOXD12, HOXD3, HOXD8, HOXD9, HP1BP3, HPCA, HPCAL1,
HPCAL4, HPD, HPDL, HPF1, HPGD, HPGDS, HPS1, HPS3, HPS4, HPS5, HPS6, HR, HRAS, HRK, HROB, HS1BP3, HS2ST1, HS3ST3B1, HS3ST4, HS3ST5, HS6ST2, HSBP1, HSBP1L1, HSCB, HSD11B1L,
HSD17B1, HSD17B10, HSD17B11, HSD17B12, HSD17B14, HSD17B2, HSD17B3, HSD17B4, HSD17B6, HSD17B7, HSD17B8, HSD3B7, HSDL1, HSDL2, HSF1, HSF2, HSF2BP, HSP90AA1, HSP90AB1, HSP90B1, HSPA12A, HSPA13, HSPA14, HSPA1A, HSPA1B,
HSPA1L, HSPA2, HSPA4, HSPA4L, HSPA5, HSPA6, HSPA8, HSPA9, HSPB1, HSPB2, HSPB2-C11orf52, HSPB3, HSPB6, HSPB8, HSPB9, HSPBAP1, HSPBP1, HSPD1, HSPE1, HSPE1-MOB4, HSPG2, HSPH1, HTATSF1, HTD2, HTR1A,
HTR1D, HTR1E, HTR2A, HTR3A, HTR3E, HTR5A, HTRA2, HTT, HUNK, HUS1, HUWE1, HVCN1, HYAL2, HYAL3, HYAL4, HYCC1, HYCC2, HYDIN, HYKK, HYLS1, HYOU1, HYPK, IARS1, IARS2, IBA57,
IBTK, ICA1, ICA1L, ICAM3, ICAM5, ICE1, ICE2, ICMT, ID1, ID2, ID3, ID4, IDE, IDH1, IDH2, IDH3A, IDH3B, IDH3G, IDI1, IDNK, IDO1, IDO2, IDS, IDUA, IER2,
IER3, IER3IP1, IER5, IER5L, IFFO1, IFFO2, IFI16, IFI27, IFI27L1, IFI27L2, IFI30, IFI35, IFI44, IFI44L, IFI6, IFIH1, IFIT1, IFIT2, IFIT3, IFIT5, IFITM1, IFITM10, IFITM3, IFNAR1, IFNAR2,
IFNGR2, IFNK, IFNLR1, IFRD1, IFRD2, IFT122, IFT140, IFT172, IFT20, IFT22, IFT25, IFT27, IFT38, IFT43, IFT46, IFT52, IFT54, IFT56, IFT57, IFT70A, IFT70B, IFT74, IFT80, IFT81, IFT88,
IFTAP, IGBP1, IGDCC3, IGDCC4, IGF1, IGF1R, IGF2BP1, IGF2BP2, IGF2BP3, IGFBP2, IGFBP3, IGFBP5, IGFBP6, IGFBP7, IGFL4, IGFLR1, IGFN1, IGHE, IGHMBP2, IGHV2-5, IGHV3-66, IGKV3-7, IGLJ2, IGLV1-36, IGLV1-51,
IGLV2-33, IGLV3-19, IGLV6-57, IGLV7-46, IGLV9-49, IGSF11, IGSF21, IGSF3, IGSF8, IGSF9, IGSF9B, IHO1, IK, IKBIP, IKBKB, IKBKG, IKZF2, IKZF3, IKZF4, IKZF5, IL10RB, IL11, IL11RA, IL12A, IL12B,
IL15, IL16, IL17B, IL17D, IL17RA, IL17RB, IL17RC, IL17RD, IL18R1, IL1A, IL1R1, IL1RAP, IL1RAPL1, IL20RA, IL23A, IL23R, IL24, IL2RA, IL2RB, IL2RG, IL33, IL34, IL36G, IL40, IL4I1,
IL5, IL5RA, IL6, IL6ST, IL9R, ILDR1, ILDR2, ILF2, ILF3, ILK, ILKAP, ILRUN, IMMP1L, IMMP2L, IMMT, IMP3, IMP4, IMPA1, IMPA2, IMPACT, IMPDH1, IMPDH2, IMPG1, IMPG2, INAFM1,
INCA1, INCENP, ING1, ING2, ING3, ING4, ING5, INHA, INHBA, INHBE, INIP, INKA1, INKA2, INO80, INO80B, INO80B-WBP1, INO80C, INO80D, INO80E, INPP4A, INPP4B, INPP5A, INPP5B, INPP5F, INPP5K,
INPPL1, INSC, INSIG1, INSIG2, INSL4, INSL6, INSM1, INSM2, INSR, INSYN2B, INTS1, INTS10, INTS11, INTS12, INTS13, INTS14, INTS15, INTS2, INTS3, INTS4, INTS5, INTS6, INTS6L, INTS7, INTS8,
INTS9, INTU, INVS, IP6K1, IP6K2, IPCEF1, IPMK, IPO11, IPO13, IPO4, IPO5, IPO7, IPO8, IPO9, IPPK, IQANK1, IQCB1, IQCC, IQCE, IQCH, IQCK, IQCM, IQGAP1, IQGAP2, IQGAP3,
IQSEC1, IQSEC2, IQUB, IRAG1, IRAG2, IRAK1BP1, IRAK4, IREB2, IRF1, IRF2, IRF2BP1, IRF2BP2, IRF2BPL, IRF3, IRF4, IRF7, IRF8, IRF9, IRGQ, IRS1, IRS2, IRS4, IRX3, IRX5, ISCA1,
ISCA2, ISCU, ISG15, ISG20L2, ISL1, ISL2, ISLR2, ISM1, ISOC1, ISOC2, IST1, ISY1, ISYNA1, ITCH, ITFG1, ITFG2, ITGA1, ITGA10, ITGA2, ITGA2B, ITGA3, ITGA4, ITGA5, ITGA6, ITGA7,
ITGA8, ITGA9, ITGAE, ITGAV, ITGB1, ITGB1BP1, ITGB1BP2, ITGB3BP, ITGB4, ITGB5, ITGB6, ITGB7, ITGB8, ITGBL1, ITIH4, ITIH5, ITK, ITLN2, ITM2B, ITM2C, ITPA, ITPK1, ITPKC, ITPR1, ITPR2,
ITPRID1, ITPRID2, ITPRIP, ITSN1, ITSN2, IVD, IVNS1ABP, IWS1, IZUMO1, IZUMO4, JADE1, JADE2, JADE3, JAG1, JAG2, JAGN1, JAK1, JAK2, JAKMIP2, JAM2, JAM3, JARID2, JAZF1, JCAD, JDP2,
JKAMP, JMJD1C, JMJD4, JMJD6, JMJD8, JMY, JOSD1, JOSD2, JPH1, JPH2, JPT1, JPT2, JRK, JRKL, JSRP1, JTB, JUN, JUNB, JUND, JUP, KALRN, KANK1, KANK2, KANK3, KANK4,
KANSL1, KANSL1L, KANSL2, KANSL3, KANTR, KARS1, KASH5, KAT14, KAT2A, KAT2B, KAT5, KAT6A, KAT6B, KAT7, KAT8, KATNA1, KATNAL1, KATNAL2, KATNB1, KATNBL1, KATNIP, KAZALD1, KAZN, KBTBD11, KBTBD12,
KBTBD2, KBTBD3, KBTBD4, KBTBD6, KBTBD7, KBTBD8, KCMF1, KCNA2, KCNA4, KCNA5, KCNA6, KCNAB1, KCNAB2, KCNAB3, KCNB1, KCNB2, KCNC1, KCNC2, KCNC3, KCNC4, KCND1, KCND2, KCNE1, KCNE4, KCNF1,
KCNG4, KCNH1, KCNH2, KCNH3, KCNH4, KCNH5, KCNH6, KCNH7, KCNH8, KCNIP2, KCNIP3, KCNIP4, KCNJ10, KCNJ11, KCNJ13, KCNJ2, KCNJ3, KCNJ4, KCNJ5, KCNJ5-AS1, KCNJ6, KCNK1, KCNK10, KCNK2, KCNMA1,
KCNMB2, KCNMB3, KCNMB4, KCNN1, KCNN2, KCNN3, KCNQ2, KCNQ5, KCNRG, KCNS3, KCNT1, KCNT2, KCNU1, KCNV2, KCP, KCTD1, KCTD10, KCTD11, KCTD12, KCTD13, KCTD14, KCTD15, KCTD16, KCTD18, KCTD19,
KCTD2, KCTD20, KCTD21, KCTD3, KCTD4, KCTD5, KCTD6, KCTD7, KCTD8, KCTD9, KDELR1, KDELR2, KDM1A, KDM1B, KDM2A, KDM2B, KDM3A, KDM3B, KDM4A, KDM4B, KDM4C, KDM4D, KDM5A, KDM5B, KDM5C,
KDM5D, KDM6A, KDM6B, KDM8, KDSR, KEAP1, KEL, KERA, KGD4, KHDC1, KHDC1L, KHDC4, KHDRBS1, KHDRBS3, KHK, KHNYN, KHSRP, KIAA0232, KIAA0319, KIAA0319L, KIAA0408, KIAA0513, KIAA0586, KIAA0753, KIAA0825,
KIAA0930, KIAA1143, KIAA1191, KIAA1217, KIAA1328, KIAA1586, KIAA1614, KIAA1671, KIAA2012, KIAA2013, KICS2, KIF11, KIF12, KIF13A, KIF14, KIF15, KIF16B, KIF18A, KIF18B, KIF19, KIF1A, KIF1B, KIF1C, KIF20A, KIF20B,
KIF21A, KIF21B, KIF22, KIF23, KIF24, KIF26A, KIF26B, KIF27, KIF2A, KIF2C, KIF3A, KIF3B, KIF3C, KIF4A, KIF5B, KIF5C, KIF6, KIF9, KIFAP3, KIFBP, KIFC1, KIFC2, KIFC3, KIN, KIRREL2,
KIRREL3, KIT, KITLG, KIZ, KLC1, KLC2, KLC4, KLF10, KLF11, KLF13, KLF14, KLF15, KLF16, KLF4, KLF5, KLF6, KLF7, KLF9, KLHDC1, KLHDC10, KLHDC2, KLHDC3, KLHDC4, KLHDC7A, KLHDC8A,
KLHDC8B, KLHDC9, KLHL10, KLHL11, KLHL12, KLHL14, KLHL17, KLHL18, KLHL2, KLHL20, KLHL21, KLHL22, KLHL23, KLHL24, KLHL25, KLHL26, KLHL27, KLHL28, KLHL3, KLHL34, KLHL4, KLHL41, KLHL42, KLHL5, KLHL7,
KLHL8, KLHL9, KLK11, KLK8, KLKB1, KLLN, KLRD1, KLRG1, KLRK1, KMO, KMT2A, KMT2B, KMT2C, KMT2D, KMT2E, KMT5A, KMT5B, KMT5C, KNL1, KNOP1, KNSTRN, KNTC1, KPNA1, KPNA2, KPNA3,
KPNA4, KPNA5, KPNA6, KPNB1, KPTN, KRABD1, KRABD2, KRABD3, KRABD4, KRABD5, KRAS, KRCC1, KREMEN2, KRI1, KRIT1, KRR1, KRT10, KRT10-AS1, KRT15, KRT17, KRT19, KRT24, KRT7, KRT78, KRT8,
KRT80, KRT83, KRTAP1-1, KRTAP10-7, KRTAP13-3, KRTAP19-8, KRTAP24-1, KRTAP27-1, KRTAP3-1, KRTAP7-1, KRTCAP2, KRTDAP, KSR1, KSR2, KTI12, KTN1, KXD1, KYAT1, KYAT3, L1TD1, L2HGDH, L3HYPDH, L3MBTL1, L3MBTL2, L3MBTL3,
LACC1, LACRT, LACTB, LACTB2, LAD1, LAGE3, LAMA2, LAMA3, LAMA4, LAMA5, LAMB1, LAMB2, LAMB4, LAMC1, LAMP1, LAMP2, LAMTOR1, LAMTOR2, LAMTOR3, LAMTOR4, LAMTOR5, LANCL1, LANCL2, LAP3, LAPTM4A,
LAPTM4B, LARGE1, LARGE2, LARP1, LARP1B, LARP4, LARP4B, LARP7, LARS1, LARS2, LAS1L, LASP1, LATS1, LATS2, LAX1, LAYN, LBH, LBHD1, LBR, LCA5, LCA5L, LCE1E, LCLAT1, LCMT1, LCMT2,
LCN15, LCN8, LCOR, LCORL, LCP1, LCP2, LDAF1, LDAH, LDB1, LDB2, LDB3, LDHA, LDHB, LDHC, LDHD, LDLR, LDLRAD3, LDLRAD4, LEAP2, LEF1, LEFTY1, LEFTY2, LEMD1, LEMD2, LEMD3,
LENG1, LENG8, LEO1, LEPR, LEPROT, LEPROTL1, LETM1, LETM2, LETMD1, LFNG, LGALS1, LGALS3BP, LGALS8, LGALSL, LGI1, LGI4, LGMN, LGR4, LGR5, LGR6, LHFPL1, LHFPL2, LHFPL3, LHPP, LHX1,
LHX2, LHX4, LHX8, LHX9, LIAS, LIAT1, LIFR, LIG1, LIG3, LIG4, LIM2, LIMA1, LIMCH1, LIMD1, LIMK1, LIMK2, LIMS1, LIMS2, LIN28A, LIN28B, LIN37, LIN52, LIN54, LIN7B, LIN7C,
LIN9, LINC02693, LINC02881, LINC02898, LINS1, LIPA, LIPE, LIPF, LIPH, LIPT1, LIPT2, LITAF, LIX1, LIX1L, LLGL1, LLGL2, LLPH, LMAN1, LMAN1L, LMAN2, LMAN2L, LMBR1, LMBR1L, LMBRD1, LMBRD2,
LMCD1, LMF1, LMF2, LMLN, LMNA, LMNB1, LMNB2, LMNTD1, LMO1, LMO2, LMO3, LMO4, LMO7, LMO7DN, LMOD1, LMOD3, LMTK2, LMTK3, LMX1B, LNP1, LNPEP, LNPK, LNX1, LNX2, LOC100505841,
LOC400499, LOC441493, LOC730098, LONP1, LONP2, LONRF1, LOX, LOXL1, LOXL2, LOXL3, LOXL4, LPAR1, LPAR2, LPAR3, LPAR6, LPCAT1, LPCAT2, LPCAT3, LPGAT1, LPIN1, LPIN2, LPIN3, LPO, LPP, LPXN,
LRAT, LRATD1, LRATD2, LRBA, LRCH1, LRCH3, LRCH4, LRFN3, LRFN4, LRFN5, LRGUK, LRIF1, LRIG1, LRIG2, LRIG3, LRIT1, LRIT2, LRIT3, LRMDA, LRP1, LRP10, LRP11, LRP12, LRP1B, LRP2,
LRP2BP, LRP3, LRP4, LRP6, LRP8, LRPAP1, LRPPRC, LRR1, LRRC1, LRRC10B, LRRC14, LRRC15, LRRC17, LRRC20, LRRC23, LRRC24, LRRC27, LRRC28, LRRC3, LRRC30, LRRC36, LRRC37A3, LRRC37B, LRRC38, LRRC39,
LRRC3B, LRRC4, LRRC40, LRRC41, LRRC42, LRRC45, LRRC46, LRRC47, LRRC49, LRRC4B, LRRC4C, LRRC52, LRRC56, LRRC57, LRRC58, LRRC59, LRRC61, LRRC63, LRRC7, LRRC71, LRRC74B, LRRC75B, LRRC8A, LRRC8B, LRRC8C,
LRRC8D, LRRC9, LRRCC1, LRRFIP1, LRRFIP2, LRRIQ1, LRRIQ3, LRRK1, LRRN1, LRRN3, LRRN4CL, LRRTM2, LRRTM3, LRRTM4, LRSAM1, LRTM1, LRTM2, LRTOMT, LRWD1, LSAMP, LSG1, LSM1, LSM10, LSM11, LSM12,
LSM14A, LSM14B, LSM2, LSM4, LSM5, LSM6, LSM7, LSM8, LSMEM1, LSR, LSS, LTA4H, LTAP1, LTB4R2, LTBP1, LTBP2, LTBP3, LTBP4, LTN1, LTO1, LTV1, LUC7L, LUC7L2, LUC7L3, LURAP1L,
LUZP1, LUZP2, LXN, LY6G5C, LY6G6D, LY6G6E, LY96, LYAR, LYN, LYPD2, LYPD5, LYPD6, LYPLA1, LYPLA2, LYPLAL1, LYRM1, LYRM2, LYRM4, LYRM7, LYRM9, LYSET, LYSMD1, LYSMD3, LYSMD4, LYST,
LYZL1, LZIC, LZTFL1, LZTR1, LZTS1, LZTS2, LZTS3, M1AP, M6PR, MAB21L2, MACF1, MACIR, MACO1, MACROD1, MACROD2, MACROH2A1, MACROH2A2, MAD1L1, MAD2L1, MAD2L1BP, MAD2L2, MADCAM1, MADD, MAEA, MAEL,
MAF, MAF1, MAFA, MAFB, MAFF, MAFG, MAFK, MAGEA12, MAGEB18, MAGED1, MAGED2, MAGEF1, MAGEH1, MAGEL2, MAGI1, MAGI2, MAGI3, MAGIX, MAGOH, MAGOHB, MAGT1, MAIP1, MAK, MAK16, MAL2,
MALRD1, MALSU1, MALT1, MAMDC2, MAML1, MAML2, MAML3, MAMLD1, MAMSTR, MAN1A1, MAN1A2, MAN1B1, MAN1C1, MAN2A1, MAN2A2, MAN2B2, MAN2C1, MANBA, MANBAL, MANEA, MANEAL, MANF, MANSC1, MANSC4, MAOA,
MAP1A, MAP1B, MAP1LC3A, MAP1LC3B, MAP1LC3B2, MAP1S, MAP2, MAP2K1, MAP2K2, MAP2K3, MAP2K4, MAP2K5, MAP2K6, MAP2K7, MAP3K1, MAP3K11, MAP3K12, MAP3K13, MAP3K14, MAP3K19, MAP3K2, MAP3K20, MAP3K3, MAP3K4, MAP3K5,
MAP3K6, MAP3K7, MAP3K7CL, MAP3K8, MAP3K9, MAP4, MAP4K1, MAP4K2, MAP4K3, MAP4K4, MAP4K5, MAP6, MAP6D1, MAP7, MAP7D1, MAP9, MAPDA, MAPK1, MAPK10, MAPK14, MAPK1IP1L, MAPK3, MAPK4, MAPK6, MAPK7,
MAPK8, MAPK8IP1, MAPK8IP2, MAPK8IP3, MAPK9, MAPKAP1, MAPKAPK2, MAPKAPK3, MAPKAPK5, MAPKBP1, MAPRE1, MAPRE2, MAPRE3, MAPT, MARCHF1, MARCHF10, MARCHF2, MARCHF3, MARCHF4, MARCHF5, MARCHF6, MARCHF7, MARCHF8, MARCHF9, MARCKS,
MARCKSL1, MARF1, MARK1, MARK2, MARK3, MARK4, MARS1, MARS2, MARVELD1, MARVELD2, MARVELD3, MASP2, MAST1, MAST2, MAST3, MAST4, MASTL, MAT2A, MAT2B, MATCAP1, MATCAP2, MATN1, MATN2, MATN3, MATR3,
MAU2, MAVS, MAX, MAZ, MB, MB21D2, MBD1, MBD2, MBD3, MBD3L1, MBD4, MBD5, MBD6, MBIP, MBLAC1, MBLAC2, MBNL1, MBNL2, MBNL3, MBOAT2, MBOAT7, MBP, MBTD1, MBTPS1, MBTPS2,
MC2R, MC3R, MC4R, MC5R, MCAM, MCAT, MCC, MCCC1, MCEE, MCF2, MCF2L, MCF2L2, MCFD2, MCHR1, MCIDAS, MCL1, MCM10, MCM2, MCM3, MCM4, MCM5, MCM6, MCM7, MCM8, MCM9,
MCMBP, MCOLN1, MCPH1, MCRIP1, MCRIP2, MCRS1, MCTP1, MCTP2, MCTS1, MCU, MCUB, MCUR1, MDC1, MDFI, MDFIC, MDGA1, MDH1, MDH1B, MDH2, MDK, MDM2, MDM4, MDN1, MDP1, MDS2,
ME1, ME2, ME3, MEA1, MEAF6, MEAK7, MECOM, MECP2, MECR, MED1, MED10, MED11, MED12, MED12L, MED13, MED13L, MED14, MED15, MED16, MED17, MED18, MED19, MED20, MED21, MED22,
MED23, MED24, MED25, MED26, MED27, MED28, MED29, MED30, MED31, MED4, MED6, MED7, MED8, MED9, MEF2A, MEF2B, MEF2C, MEF2D, MEGF10, MEGF11, MEGF6, MEGF8, MEGF9, MEI1, MEIG1,
MEIOB, MEIOC, MEIOSIN, MEIS1, MEIS2, MEIS3, MELK, MELTF, MEMO1, MEN1, MEOX1, MEOX2, MEPCE, MESD, MESP2, MEST, MET, METAP1, METAP1D, METAP2, METRN, METTL1, METTL13, METTL14, METTL15,
METTL16, METTL17, METTL18, METTL21A, METTL22, METTL23, METTL25, METTL25B, METTL26, METTL27, METTL2A, METTL2B, METTL3, METTL4, METTL5, METTL6, METTL8, METTL9, MEX3A, MEX3B, MEX3C, MFAP1, MFAP3, MFAP3L, MFAP4,
MFF, MFGE8, MFHAS1, MFN1, MFN2, MFNG, MFRP, MFSD1, MFSD11, MFSD12, MFSD2A, MFSD6, MFSD8, MGA, MGAT1, MGAT2, MGAT4A, MGAT4B, MGAT4C, MGAT4D, MGAT5, MGAT5B, MGLL, MGME1, MGP,
MGRN1, MGST1, MGST2, MGST3, MIA2, MIA3, MIB1, MIB2, MICAL1, MICAL2, MICAL3, MICALL1, MICALL2, MICB, MICOS10, MICOS10-NBL1, MICOS13, MICU1, MICU2, MID1, MID1IP1, MIDEAS, MIDN, MIEF1, MIEF2,
MIEN1, MIER1, MIER2, MIF, MIF4GD, MIGA1, MIGA2, MIIP, MIMS1, MIMS2, MINDY1, MINDY2, MINDY3, MINDY4, MINK1, MINPP1, MIOS, MIPEP, MIPOL1, MIR1915HG, MIR9-1HG, MIS12, MIS18A, MIS18BP1, MISFA,
MISO1, MITD1, MITF, MIX23, MIXL1, MKI67, MKKS, MKLN1, MKNK1, MKNK2, MKRN1, MKRN2, MKRN2OS, MKRN3, MKS1, MKX, MLC1, MLEC, MLF1, MLF2, MLH1, MLH3, MLIP, MLLT1, MLLT10,
MLLT3, MLLT6, MLNR, MLPH, MLST8, MLX, MLXIP, MLXIPL, MLYCD, MMAB, MMACHC, MMADHC, MMD, MME, MMP1, MMP10, MMP11, MMP13, MMP15, MMP16, MMP17, MMP2, MMP24OS, MMRN1, MMRN2,
MMS19, MMS22L, MMUT, MN1, MNAT1, MND1, MNMIP1, MNS1, MNT, MNX1, MOAP1, MOB1A, MOB1B, MOB3A, MOB3B, MOB4, MOBP, MOCOS, MOCS1, MOCS2, MOCS3, MOGS, MOK, MON1A, MON1B,
MON2, MORC2, MORC3, MORC4, MORF4L1, MORF4L2, MORN1, MORN2, MORN3, MORN4, MORN5, MOSPD1, MOSPD2, MOSPD3, MOV10, MOV10L1, MPC1, MPC2, MPDU1, MPDZ, MPG, MPHOSPH10, MPHOSPH6, MPHOSPH8, MPHOSPH9,
MPI, MPIG6B, MPLKIP, MPND, MPP1, MPP2, MPP3, MPP4, MPPE1, MPPED2, MPRIP, MPST, MPV17, MPV17L2, MPZ, MPZL1, MPZL2, MR1, MRAS, MRE11, MREG, MRFAP1, MRFAP1L1, MRGBP, MRGPRX4,
MRI1, MRLN, MRM1, MRM2, MRM3, MRNIP, MRO, MROH1, MROH7, MROH8, MROH9, MRPL1, MRPL10, MRPL11, MRPL12, MRPL13, MRPL14, MRPL15, MRPL16, MRPL17, MRPL18, MRPL19, MRPL2, MRPL20, MRPL21,
MRPL22, MRPL24, MRPL27, MRPL28, MRPL3, MRPL30, MRPL32, MRPL33, MRPL34, MRPL35, MRPL36, MRPL37, MRPL38, MRPL39, MRPL4, MRPL40, MRPL41, MRPL42, MRPL43, MRPL44, MRPL45, MRPL46, MRPL47, MRPL48, MRPL49,
MRPL50, MRPL51, MRPL52, MRPL53, MRPL54, MRPL55, MRPL57, MRPL58, MRPL9, MRPS10, MRPS11, MRPS12, MRPS14, MRPS15, MRPS16, MRPS17, MRPS18B, MRPS18C, MRPS2, MRPS21, MRPS22, MRPS23, MRPS24, MRPS25, MRPS26,
MRPS27, MRPS28, MRPS30, MRPS31, MRPS33, MRPS34, MRPS35, MRPS5, MRPS6, MRPS7, MRPS9, MRRF, MRS2, MRTFA, MRTFB, MRTO4, MS4A10, MS4A15, MS4A3, MS4A4A, MS4A8, MSANTD2, MSANTD3, MSANTD4, MSC,
MSGN1, MSH2, MSH3, MSH4, MSH5, MSH6, MSI1, MSI2, MSL1, MSL2, MSL3, MSMO1, MSMP, MSR1, MSRA, MSRB3, MSS51, MST1, MSTO1, MSX1, MSX2, MT-ATP6, MT-ATP8, MT-CO1, MT-CO2
